decreased protein localization to vacuolar membrane
Schizosaccharomyces pombe, PomBase single-locus phenotype annotations

A cell phenotype observed in the vegetative growth phase of the life cycle in which the localization of a protein to the vacuolar membrane is decreased.

Identifier: FYPO:0006233
Synonyms: decreased protein localisation to vacuolar membrane; decreased protein localization in vacuolar membrane; decreased protein localization to vacuolar membrane during vegetative growth; decreased protein localization to vacuole membrane; reduced protein localization to vacuolar membrane
Parent terms: is a abnormal protein localization to vacuolar membrane

Genes whose perturbation gives this phenotype (6):
- npr2 (Npr2/3 complex subunit Npr2): npr2delta (deletion, microscopy) PMID:27227887; npr2delta (deletion, Western blot assay) PMID:27227887; npr2::ura4+ (disruption, Null, microscopy) PMID:26689777
- bhd1 (folliculin bhd1): bhd1delta (deletion, microscopy) PMID:34805795
- fnp1 (folliculin complex subunit fnp1): fnp1delta (deletion, microscopy) PMID:34805795
- lam2 (guanyl-nucleotide exchange factor Lam2): lam2delta (deletion, microscopy) PMID:26689777; lam2delta (deletion, microscopy) PMID:27227887; lam2delta (deletion, Western blot assay) PMID:27227887
- hfl1 (transporter Hfl1): hfl1-F388A (amino_acid_mutation, Not assayed or wild type, microscopy) PMID:30451685; hfl1-E395A (amino_acid_mutation, Not assayed or wild type, microscopy) PMID:30451685
- npr3 (Npr2/3 complex subunit Npr3): npr3delta (deletion, microscopy) PMID:26689777; npr3delta (deletion, microscopy) PMID:27227887; npr3delta (deletion, Western blot assay) PMID:27227887
